GO term: positive regulation of endoplasmic reticulum tubular network organization
Species: Xenopus tropicalis
Database: Gene Ontology annotations
Description: Any process that activates or increases the frequency, rate or extent of endoplasmic reticulum tubular network organization.
Identifier: GO:1903373
Synonyms: positive regulation of endoplasmic reticulum tubular network organisation; positive regulation of ER tubular network organisation; positive regulation of ER tubular network organization; up regulation of endoplasmic reticulum tubular network organisation; up regulation of endoplasmic reticulum tubular network organization; up regulation of ER tubular network organisation
Parent terms: is a positive regulation of organelle organization; is a regulation of endoplasmic reticulum tubular network organization
Regulates: positively regulates endoplasmic reticulum tubular network organization
Aspect: biological process
Evidence codes: ISS sequence or structural similarity

Genes annotated directly (1):
- lnpk (lunapark, ER junction formation factor): acts upstream of or within, ISS
